Organism: Homo sapiens
Source: Harmonizome dataset Pathway Commons Protein-Protein Interactions
Set type: interacting protein
Association: protein-protein associations from low-throughput or high-throughput protein-protein interaction data
Measurement: association by data aggregation

Genes (622):
PIP5K1B, EREG, RHOT1, SEPTIN7, TAGLN2, PLA2G4A, FGFR2, TRIM28, AGK, PLEK2, HTT, NRG2, RPS6KA1, IGHG1, ARHGEF10L, SNX5, LAMP2, SNX12, TP53BP1, DGKQ, SNX13, MTOR, EHD1, TRAPPC3, SNX14,
TAP2, FIG4, BIN1, STAM, CIB1, ARHGEF2, FGFR3, WASF3, RAB7A, STXBP3, GNB5, VPS25, GNB2, PHLDA3, APPL2, TBC1D9B, SEPTIN9, MAX, RIN1, COPZ1, ATP6V1B2, KDR, SKP1, LEMD3, ATG3,
RAB13, GNG10, NEK9, FGF4, DOCK5, EHMT2, MVP, EHD4, PTK2B, RRAS, HLA-E, MON2, HAUS3, KHDRBS1, GNG12, TREM2, CD247, AP2B1, OXSR1, CDC42, LCP2, UNC93B1, SH3GL2, KIF11, PIK3CG,
ECSIT, CHMP6, PIP5K1A, TNFAIP8, EXOC5, FGF6, EXOC3, TRAT1, FGF2, PLEKHA1, STK38, HOOK2, RPS6KA4, PPP2R1B, SCFD2, TMED1, CA12, GNB4, SNX2, PRKDC, SNX9, RAP1GDS1, HLA-B, PIK3R6, RHOG,
GNG5, DYNC1LI1, STAT3, GOLT1B, SCAMP1, ARL8B, RAB25, STAT6, VPS26A, OSBP, EPHB2, PITPNM1, GOPC, EPB41L5, PPP2R2A, CDIPT, PITPNA, MAPK8, STXBP2, LYN, AKT3, USP9X, GALC, GNG11, RMND1,
LCK, ERBB2, LSG1, YKT6, CREBBP, WLS, BNIP1, SEL1L, STOML2, XPO7, GNG7, TBC1D1, ACAP2, SEPTIN2, KLB, CDC37, TXK, SCYL1, CDK5, FGF5, SNF8, RPS6KA5, AP3M1, KIT, STAT1,
PHLDA2, CLASP2, SNX6, RHOF, AP2A2, OSBPL8, GBF1, EPB41L2, BAIAP2, SNAPIN, ARL6IP1, PIK3R2, CISD2, COPB2, TAOK3, RANBP1, GOLGA7, VASP, KLC2, VPS16, PTPN6, EXOC4, ZFPL1, IGKV1-5, CD3G,
CNBP, PLCG2, SEC31A, PIK3CB, EXOC6, PTP4A1, SNX1, GNAQ, RAB9A, FLII, ACSF2, SMC4, NRG4, ARHGAP17, SNX3, BRK1, GTPBP1, CLCN7, STX4, PRKAR2A, IST1, PLEKHF2, ITPK1, RAB5A, NEU1,
KLC1, BCAP31, STX5, PIK3AP1, TLN1, VPS36, PIK3R1, SLC30A9, SYNJ2BP, PPT1, URGCP, IGHG3, ERLIN2, RHOA, NF2, WASF2, FGF8, FGF17, CDC42SE2, ANXA9, SEC61A1, TAOK1, PRKAG1, CDK1, HOOK1,
ARCN1, VPS33A, COG4, STAT5A, SFT2D2, NEK6, EXOC1, LAMTOR3, VAPA, PPM1B, OSBPL11, SNX15, CDK7, SNAP23, ARFGEF1, MVB12A, TRAPPC5, VAC14, TGFBRAP1, VPS52, FCGR3A, KLC4, DIAPH1, KNTC1, SMAD4,
SACM1L, PDGFRB, STARD7, MAPKAPK2, MCM2, FCGR2A, TRAPPC4, WDFY1, MYO6, KLRC2, RB1, IGLC1, GM2A, NSF, IGKV4-1, SELENBP1, BLOC1S2, RAB1A, MAPK1, DYNLRB1, SIGMAR1, ADRM1, SMAD2, ZW10, ANAPC7,
TYROBP, PCYOX1, AKT1, RAB21, RALA, RECQL5, ZWILCH, VAV3, VPS37B, TM9SF1, GSK3B, VPS11, PIK3R4, PLIN3, LAT, TTI1, NCSTN, SEC22B, CALM1, PIP5K1C, ELMO3, DYNC1LI2, TUBGCP2, PDPK1, MYOF,
LAT2, SNAP29, BTC, ARHGAP1, FGF9, STX3, WASF1, KLRD1, GNB1, GNGT1, VPS28, SNX17, ERBIN, SNX7, VRK1, FGF20, ARL2, DYNC1I2, DTNBP1, CDC23, RUFY1, TXLNA, NAPA, MAP1S, KIF5B,
PIK3R3, CLTA, PACSIN2, REPS1, KCND3, ABI2, STEAP3, SHD, PCTP, MOSPD2, TBC1D17, DYNLL1, ABI1, STX17, GRAP2, ATP6V1H, PTK2, COPE, RHOT2, GADD45GIP1, EGFR, TBC1D15, SDF4, SUMO2, LIN7C,
HIP1, RANGAP1, EXPH5, GOLPH3, ECT2, SEPTIN11, MAP2K3, ERBB4, NRG1, FNBP1L, PTPN1, PGAM5, RAB43, SOS1, GOSR1, FCGR1A, CHEK1, VAPB, PDS5B, ATR, GNG4, DOP1B, RHEB, PDGFRA, PPP1CA,
GNA11, NRAS, NAGLU, DNM1L, GAPVD1, ATP6V1E1, IGLC3, PTPN11, AP3B1, ARHGEF1, WDFY3, ARL5A, PRKACA, COPB1, HAUS1, SYK, LANCL1, SMC3, RAB5B, CYFIP2, IGLC2, TSG101, SEPTIN10, FGF10, NF1,
VPS18, VAV1, CDK11A, VPS29, NEDD1, VPS51, SH2D2A, AP3S1, RAB35, GOLGA5, STK39, GNG3, AP2A1, SCAMP2, SHC1, FRS2, SH3BP1, ITK, TELO2, SNTB2, AP2M1, ATP6V1A, EGF, CASK, SEC61B,
CAB39, ANKFY1, TBC1D10B, PDGFB, ARHGAP18, ELAC2, NUDC, FGF23, CHP1, CLN5, CALR, TEC, IRF9, DCTN2, GNG2, STX12, PDGFA, SGK3, B2M, FGF1, FGF22, TTC19, SOX2, NAPG, ATP6V0C,
UBC, GOLIM4, CD86, AXL, FGFR1, RAB3GAP2, TAP1, SCARB2, RPS6KA3, FGD4, GDI2, SCAMP3, NRG3, EXOC2, NCKAP1, TSC1, VAMP3, DUSP3, GAB1, FERMT1, RAC1, ATP6V1D, CKAP5, FGD3, GAB2,
STX7, STX18, MOB1B, SH3GLB1, ROCK1, PRKAA1, CD19, ERGIC2, ARL15, ANXA6, PDZD8, BTK, LRBA, EXOC8, MAP2K2, RAB2A, AP1S1, KAT2B, LAMP1, EXOC7, IRS1, ARAF, GNB3, GNG13, NCAPG,
NAAA, RALB, CPLX1, USO1, VEGFA, PSAP, HBEGF, WASHC5, CTSA, ARAP3, ABR, PDS5A, ERGIC1, YIF1A, PDCD4, JAK1, PIK3R5, FGF18, PTPN9, ARF6, KLRK1, CCNA1, USE1, VPS33B, PMF1,
SNX8, ARFRP1, ARHGEF26, RABL2A, TJP2, GRB2, CLPB, AKT2, BLOC1S4, XPO4, GOLPH3L, RINT1, CD80, ILK, HSP90AA1, GOSR2, ERBB3, IGHG4, NIBAN2, FGFR4, ARFGEF2, SCAMP4, CSNK1D, FGF7, AP3D1,
PSEN1, WASHC4, SPC25, VAV2, SH3GLB2, TBC1D4, COG5, IGHG2, SEC61G, SEPTIN8, RAB1B, RAP2B, RAB20, GBA1, KL, HGS, PIK3CD, ATP6V1C2, SNX27, CDC42BPB, BLOC1S1, COG3, ARHGAP8, IGLC6, GPRC5A,
CSNK2A2, FGF16, VPS35, RRAS2, SH2D3A, SRC, PIK3CA, FGF3, HAX1, WASH2P, XPOT, RAB18, HIP1R, IGKC, GNG8, MAPK3, IRS2, RBX1, STAT5B, FYN, RSU1, GRTP1, VPS39, MAPK13, RAP1A,
NKIRAS2, CD28, RIC8A, VPS45, OSBPL3, RAB8A, GNGT2, SNX4, PRKAB1, FGF19, CDC42BPG, KITLG, MAP2K4, SMC1A, PICK1, SATB1, VTA1, MAPK14, MAD2L1, DOCK1, PLCG1, TNK1

Set: CUX1
cut-like homeobox 1. The protein encoded by this gene is a member of the homeodomain family of DNA binding proteins. It may regulate gene expression, morphogenesis, and differentiation and it may also play a role in the cell cycle progession. Several alternatively spliced transcript variants encoding different isoforms have been identified.[provided by RefSeq, Feb 2011] (NCBI Entrez Gene Database, 1523)
Link: http://www.ncbi.nlm.nih.gov/gene/1523
